# rRNA 3'-end processing (GO:0031125)

Organism: Homo sapiens
Source: miEAA, GO Annotations indirect mature

microRNAs (29):
- hsa-miR-186-5p
- hsa-miR-3664-5p
- hsa-miR-548am-3p
- hsa-miR-616-5p
- hsa-miR-548aq-3p
- hsa-miR-6868-5p
- hsa-miR-8073
- hsa-miR-548x-3p
- hsa-miR-548ah-3p
- hsa-miR-155-5p
- hsa-miR-208a-3p
- hsa-miR-6738-3p
- hsa-miR-373-5p
- hsa-miR-6888-3p
- hsa-miR-6507-5p
- hsa-miR-548ae-3p
- hsa-miR-371b-5p
- hsa-miR-20a-3p
- hsa-miR-3120-5p
- hsa-miR-1277-5p
- hsa-miR-4724-3p
- hsa-miR-548p
- hsa-miR-544a
- hsa-miR-221-5p
- hsa-miR-372-5p
- hsa-miR-548j-3p
- hsa-miR-30c-5p
- hsa-miR-371a-5p
- hsa-miR-548aj-3p
